Pancreatitis
Homo sapiens, Harmonizome dataset DisGeNET Gene-Phenotype Associations

Inflammation of the pancreas.. INFLAMMATION of the PANCREAS. Pancreatitis is classified as acute unless there are computed tomographic or endoscopic retrograde cholangiopancreatographic findings of CHRONIC PANCREATITIS (International Symposium on Acute Pancreatitis, Atlanta, 1992). The two most common forms of acute pancreatitis are ALCOHOLIC PANCREATITIS and gallstone pancreatitis. (Experimental Factor Ontology, EFO_0000278)

Link: https://www.disgenet.org/browser/0/1/0/C1868653
Set type: phenotype
Association: gene-phenotype associations curated from genetic association studies
Measurement: genetic association by data aggregation from genome-wide association and other genetic association studies

Genes (3):
CFTR, SPINK1, CTRC
